# maintenance of protein location in cell

Organism: Homo sapiens
Source: Harmonizome dataset GO Biological Process Annotations 2015
Set type: biological process

Any process in which a protein is maintained in a specific location within, or in the membrane of, a cell, and is prevented from moving elsewhere. (Gene Ontology, GO_0032507)

Genes (104):
- CEP20 (centrosomal protein 20)
- CLASP2 (cytoplasmic linker associated protein 2)
- SRI (sorcin)
- MDFI (MyoD family inhibitor)
- KDELR3 (KDEL endoplasmic reticulum protein retention receptor 3)
- TONSL (tonsoku like, DNA repair protein)
- TLN2 (talin 2)
- TMSB4Y (thymosin beta 4 Y-linked)
- PEX14 (peroxisomal biogenesis factor 14)
- CHAMP1 (chromosome alignment maintaining phosphoprotein 1)
- SGO1 (shugoshin 1)
- RB1 (RB transcriptional corepressor 1)
- THRA (thyroid hormone receptor alpha)
- SCIN (scinderin)
- GRIK5 (glutamate ionotropic receptor kainate type subunit 5)
- ARL2BP (ARF like GTPase 2 binding protein)
- PCM1 (pericentriolar material 1)
- CCDC22 (CCC complex scaffolding subunit CCDC22)
- CLASP1 (cytoplasmic linker associated protein 1)
- TAF8 (TATA-box binding protein associated factor 8)
- CEP57L1 (centrosomal protein 57 like 1)
- SEH1L (SEH1 like nucleoporin)
- JUP (junction plakoglobin)
- TOPORS (TOP1 binding arginine/serine rich protein, E3 ubiquitin ligase)
- KDELR2 (KDEL endoplasmic reticulum protein retention receptor 2)
- GOLPH3 (golgi phosphoprotein 3)
- SPAG4 (sperm associated antigen 4)
- TWF2 (twinfilin actin binding protein 2)
- OS9 (OS9 endoplasmic reticulum lectin)
- SYNE3 (spectrin repeat containing nuclear envelope family member 3)
- IL10 (interleukin 10)
- G3BP2 (G3BP stress granule assembly factor 2)
- CD4 (CD4 molecule)
- AURKB (aurora kinase B)
- CENPE (centromere protein E)
- KNL1 (kinetochore scaffold 1)
- AURKC (aurora kinase C)
- FLNB (filamin B)
- FAF1 (Fas associated factor 1)
- SYNE1 (spectrin repeat containing nuclear envelope protein 1)
- SUN2 (Sad1 and UNC84 domain containing 2)
- SORL1 (sortilin related receptor 1)
- HSPA5 (heat shock protein family A (Hsp70) member 5)
- TMSB10 (thymosin beta 10)
- ANK3 (ankyrin 3)
- TACC3 (transforming acidic coiled-coil containing protein 3)
- GPAA1 (glycosylphosphatidylinositol anchor attachment 1)
- KDELR1 (KDEL endoplasmic reticulum protein retention receptor 1)
- YWHAB (tyrosine 3-monooxygenase/tryptophan 5-monooxygenase activation protein beta)
- GYPA (glycophorin A (MNS blood group))
- BBS4 (Bardet-Biedl syndrome 4)
- MORC3 (MORC family CW-type zinc finger 3)
- TMSB4X (thymosin beta 4 X-linked)
- NR5A1 (nuclear receptor subfamily 5 group A member 1)
- CEP57 (centrosomal protein 57)
- NFKBIL1 (NFKB inhibitor like 1)
- NIN (ninein)
- EPB41L3 (erythrocyte membrane protein band 4.1 like 3)
- SUPT7L (SPT7 like, STAGA complex subunit gamma)
- GOPC (golgi associated PDZ and coiled-coil motif containing)
- SUFU (SUFU negative regulator of hedgehog signaling)
- NFKBIE (NFKB inhibitor epsilon)
- BICD2 (BICD cargo adaptor 2)
- VPS13C (vacuolar protein sorting 13 homolog C)
- SUN1 (Sad1 and UNC84 domain containing 1)
- BCL3 (BCL3 transcription coactivator)
- LATS1 (large tumor suppressor kinase 1)
- VPS13A (vacuolar protein sorting 13 homolog A)
- ARL2 (ARF like GTPase 2)
- TWF1 (twinfilin actin binding protein 1)
- NDC80 (NDC80 kinetochore complex component)
- TAF3 (TATA-box binding protein associated factor 3)
- MXI1 (MAX interactor 1, dimerization protein)
- PKD2 (polycystin 2, transient receptor potential cation channel)
- SYNE2 (spectrin repeat containing nuclear envelope protein 2)
- PDIA3 (protein disulfide isomerase family A member 3)
- CEP350 (centrosomal protein 350)
- TEX14 (testis expressed 14, intercellular bridge forming factor)
- ZNF207 (zinc finger protein 207)
- SUN3 (Sad1 and UNC84 domain containing 3)
- GCC2 (GRIP and coiled-coil domain containing 2)
- NFKBIA (NFKB inhibitor alpha)
- DBN1 (drebrin 1)
- SUN5 (Sad1 and UNC84 domain containing 5)
- CAV1 (caveolin 1)
- ANKRD13C (ankyrin repeat domain 13C)
- VPS13D (vacuolar protein sorting 13 homolog D)
- FLNA (filamin A)
- PDIA2 (protein disulfide isomerase family A member 2)
- CAMSAP3 (calmodulin regulated spectrin associated protein family member 3)
- BICD1 (BICD cargo adaptor 1)
- GSN (gelsolin)
- HOOK3 (hook microtubule tethering protein 3)
- PKD1 (polycystin 1, transient receptor potential channel interacting)
- EZR (ezrin)
- TLN1 (talin 1)
- CEP43 (centrosomal protein 43)
- PML (PML nuclear body scaffold)
- SPTBN4 (spectrin beta, non-erythrocytic 4)
- DAG1 (dystroglycan 1)
- PIP5K1C (phosphatidylinositol-4-phosphate 5-kinase type 1 gamma)
- PSMD10 (proteasome 26S subunit, non-ATPase 10)
- BUB3 (BUB3 mitotic checkpoint protein)
- SHANK1 (SH3 and multiple ankyrin repeat domains 1)

Link: http://amigo.geneontology.org/amigo/term/GO:0032507
